PAX2 (paired box 2)
Homo sapiens, ChEA3 tissue library, muscle

Content: genes co-expressed with the factor in samples of this tissue

Co-expressed genes (300):
REN GFRA3 TLX1 LIN28A CDX2 HOXB8 NR0B1 DNMT3B FAM163B URAD IGDCC3 LIN28B SALL4 FERD3L SELENOV SLC39A2 NUAK2 KIF26A KDR ZDHHC22 CELSR3 HOXB9 CRHBP PRAC2 CYB5A
ZIC3 LMX1B EFNA2 KCNK5 KCNQ2 HMX1 SULT1C4 WDR86 TLE3 SEPTIN6 PELI1 CBX2 FREM1 HOXA1 MCHR1 SALL3 SLC7A3 GULP1 TEX13B LIMD2 NUDT10 SLC22A2 HOXD12 EVX2 ENTREP2
BLMH KIF5C CNTNAP2 TVP23C-CDRT4 PRAC1 BNIP3P9 DSC2 COL26A1 SP6 GALNT8 OLIG2 EVX1 IL2RB UNC5C HNRNPA1 C18orf54 PRMT2IP DSG2 ABCA4 ENTPD3 TUBB2B HOXD11 HOXB13 PDZD4 SH3BP1
UNC5A SPIN4 TDO2 SULT4A1 ATF3 GPR20 FIGNL2 IGLON5 HTR1E CDCA7 GNG8 PLAC1 NTRK2 PRR35 TTLL4 TBX4 LTB LAMC3 INAVA FOXP4 TERF1 PABPC1L2B NR5A1 SSC4D SOX14
IGF2BP1 CCDC178 MERTK RP11-500M10.1 THSD7B PGGHG AP000344.4 TNFSF15 CTBP2 TRIM71 HIC2 SP9 DLL3 TBXT APBA2 SNRPA TFAP2C TCOF1 ELOVL2 LINGO1 E2F5 CRB2 REM2 APCDD1 LEF1
SEPTIN3 ZSCAN10 PHF21B TRAFD1 SLITRK3 MEST ASIC2 ELFN1 LRRC75B TENM4 FEV AGBL5 PSIP1 MSANTD3-TMEFF1 BIK LINGO2 NHLH2 ATP12A MSX1 MDK FOXA3 CRYGEP MMP28 GPR63 MAD2L2
AFAP1L2 RPL29P19 SMARCD1 SLC5A4 NET1 RERG KHDRBS1 LRFN5 RP11-757F18.3 FBN3 ETS1 DPPA2 FSCN1 BEND4 RP11-736N17.11 RSPO4 PAICS RPRM MDFI ZNF74 CCNB1IP1 CDT1 GBX2 POLD1 SYCP2L
TIAM1 TP53 SHISAL2B MGAT5B ZNF697 TSPAN18 SINHCAF CLIP2 TMEFF1 PLCG1 TMSB15A FOXO3B FBL MYO6 BST2 FAM89A C20orf96 EPOP RMI2 VANGL2 SLC32A1 B4GALT6 KDM1A ADARB2 CHTF18
ACP3 PLPPR5 RP11-98L5.4 ARSL SPRY4 RCC2 RAC3 ZNF726 EBF4 AC009014.3 KIF21B CENPH RRP1B ARID3A ARHGAP19 ACTG1 CBX1 CDK1 ARHGEF3 MEIS3P2 ALOX15 MTA3 F2RL1 PKN3 LHX8
ALX1 NRG3 TSHZ1 ADD2 TOP3A NT5DC2 JAKMIP1 TPRX1P1 BAHCC1 ESPL1 RPS6KA1 GALNT14 IGFBP3 GGT1 CPA1 TBX3 NDNF HNRNPA3 ZNF286A GPM6B HDAC2 TCF7L1 RAB3C NASP SCML2
NUDT11 TNN AURKB HSP90B1 RPL14 NRM ROBO2 RP4-668E10.2 TTLL8 C2CD4C KCNMB4 EIF2S3 BLM MIS18A GAD1 RP11-551L14.7 SLC16A9 RAD54L GNG2 HOXD10 FLI1 AC243790.1 EIF3E CPNE2 ELAVL1
BAMBI AKAP4 NLGN4X TSPAN6 BAIAP2L1 CEP72 TOMM20 PASK LBR APAF1 PHF6 DLG4 GNL3LP1 CDH24 COLEC12 N4BP2 NBPF8 TLX3 TOP1MT ADNP2 THOC3 RSPO2 NKX3-1 NAT2 HOXB6
